# paramesonephric duct

Organism: Mus musculus
Source: Alliance of Genome Resources curated wild-type expression
Aspect: anatomical structure

The paramesonephric duct (pnd) (syn: Mullerian duct) (TS:19). Paired epithelial ducts which develop laterally adjacent to the nephric ducts in the anterior mesonephros and extend caudally down the rostro-caudal length of the nephric ducts. Later, at TS:21, they will terminate at the urogenital sinus/pelvic urethra. Part of the reproductive system. The ducts are marked by Cdh1 and Pax2. As the ontology becomes gender-specific, the paramesonephric duct becomes the paramesonephric duct of male/female (from TS:20).

Genes expressed here (41):
- Runx1 (runt related transcription factor 1): (TS20, RNA in situ) PMID:7647375
- Smoc2 (SPARC related modular calcium binding 2): (TS21, RNA in situ) PMID:19842175; (TS23, RNA in situ) PMID:19842175
- Dact1 (dishevelled-binding antagonist of beta-catenin 1): (TS20, knock-in reporter) PMID:24681206; (TS22, knock-in reporter) PMID:24681206
- Wnt7a (WNT family member 7A): (TS20, RNA in situ) PMID:26721931; (TS22, RNA in situ) PMID:26721931
- Zfy2 (zinc finger protein 2, Y-linked): (TS20, immunohistochemistry) PMID:1449792
- Krt8 (keratin 8): (TS23, immunohistochemistry) PMID:31300484
- Mid1 (midline 1): (TS24, RNA in situ) PMID:9467009
- Emx2 (empty spiracles homeobox 2): (TS21, RNA in situ) PMID:9453363
- Pax2 (paired box 2): (TS21, immunohistochemistry) PMID:8575306; (TS20, RNA in situ) PMID:16216236; 3 more
- Hoxc11 (homeobox C11): (TS21, RNA in situ) PMID:9510030; (TS23, RNA in situ) PMID:9510030; 1 more
- Spink1 (serine peptidase inhibitor, Kazal type 1): (TS25, knock-in reporter) PMID:18386042
- Slit3 (slit guidance ligand 3): (TS24, RNA in situ) PMID:10349621; (TS25, RNA in situ) PMID:10349621
- Gdf6 (growth differentiation factor 6): (TS26, RNA in situ) PMID:32737436
- Mamld1 (mastermind-like domain containing 1): (TS20, RNA in situ) PMID:17086185
- Vim (vimentin): (TS20, immunohistochemistry) PMID:17467685
- Trp63 (transformation related protein 63): (TS26, immunohistochemistry) PMID:15922574
- Hoxc10 (homeobox C10): (TS21, RNA in situ) PMID:9510030
- Htra1 (HtrA serine peptidase 1): (TS20, RNA in situ) PMID:14973287
- Dkk1 (dickkopf WNT signaling pathway inhibitor 1): (TS20, RNA in situ) PMID:21654186; (TS19, RNA in situ) PMID:21654186
- Sall1 (spalt like transcription factor 1): (TS20, immunohistochemistry) PMID:23825698
- Bmpr1b (bone morphogenetic protein receptor, type 1B): (TS20, RNA in situ) PMID:7750489
- Hoxa10 (homeobox A10): (TS20, RNA in situ) PMID:7862151
- Vhl (von Hippel-Lindau tumor suppressor): (TS21, RNA in situ) PMID:8521303
- Esr1 (estrogen receptor 1 (alpha)): (TS20, RNA in situ) PMID:10330493
- Smad1 (SMAD family member 1): (TS25, RNA in situ) PMID:9566949
- Zfy1 (zinc finger protein 1, Y-linked): (TS20, immunohistochemistry) PMID:1449792
- Fn1 (fibronectin 1): (TS24, immunohistochemistry) PMID:8937746
- Tcf21 (transcription factor 21): (TS23, RNA in situ) PMID:9733105
- Wnt4 (WNT family member 4): (TS22, RNA in situ) PMID:26721931
- Tcf7 (transcription factor 7, T cell specific): (TS21, RNA in situ) PMID:8223271
- Smad2 (SMAD family member 2): (TS21, RNA in situ) PMID:9566949
- Sox11 (SRY (sex determining region Y)-box 11): (TS20, RNA in situ) PMID:9337129
- Lhx1 (LIM homeobox protein 1): (TS19, knock-in reporter) PMID:17467685; (TS20, knock-in reporter) PMID:14695376; 5 more
- Rdh10 (retinol dehydrogenase 10 (all-trans)): (TS22, RNA in situ) PMID:17849458
- Mecom (MDS1 and EVI1 complex locus): (TS20, RNA in situ) PMID:1893871
- Sox9 (SRY (sex determining region Y)-box 9): (TS24, knock-in reporter) PMID:19384968; (TS20, RNA in situ) PMID:8787755
- Stc1 (stanniocalcin 1): (TS25, immunohistochemistry) PMID:11146507; (TS25, RNA in situ) PMID:11146507
- Spp1 (secreted phosphoprotein 1): (TS21, RNA in situ) PMID:12617826
- Lbx2 (ladybird homeobox 2): (TS22, RNA in situ) PMID:10473138
- Amhr2 (anti-Mullerian hormone type 2 receptor): (TS26, knock-in reporter) PMID:18213646; (TS24, knock-in reporter) PMID:18213646
- Hoxb8 (homeobox B8): (TS23, RNA in situ)

Further genes annotated to more specific terms (259):
Rhoa, Emilin1, Tcn2, Canx, Nphp1, Trim35, Gpd1, Map1b, Msx2, Mtch2, Pbx1, Papss2, Prdm4, Mro, Dnm3os, Itgb7, Ddx21, Defb19, Apobec3, Spry2, Cnbp, Smad5, Pbx2, Tsc22d1, Smad9,
Tbx2, Aicda, Ptgds, Lgr5, Prickle2, Tgm5, Ndufa11, Hsd3b1, Rps9, Enc1, Fgfr2, Gja1, Hhip, Phlda2, Myo15b, Apobec1, Loxl1, Col18a1, Greb1, Hs3st3b1, Rad23b, Dlx5, Npnt, Lgals1, Arx,
Ren1, Sema5a, Lix1l, Mfap1b, Ddr2, Edf1, Fbxo30, Tet1, Kit, Prpf19, Tgfb2, Hoxb7, S1pr3, Ddit4, Col13a1, Igfbp2, Carhsp1, Apcdd1, Fam53a, Wnt5a, Cyp11a1, Meis1, Cdh1, Psme3, Cdh16,
Elovl6, Cd2ap, Macrod2, Tubb5, Slc3a1, Tmem147, Emid1, Aspn, Paics, Cthrc1, Trim47, Fyttd1, Cdh11, Atp5mc1, Resf1, Pdgfra, Jag1, Dnmt3b, Fst, Limd2, Egr1, Col9a3, Adamts5, Mrps23, Cyp51,
Aldh1a2, Elavl1, Kcnab1, Tet2, Ncbp2, Tgfbr1, Vnn1, Poldip2, Mtap, Ddt, Dag1, Rel, Tet3, Uchl1, Usf1, Fus, Gata2, Dnajc15, Gfra1, Prokr2, Snrnp70, Pcyox1, Lhx1os, Col6a1, Egfl6,
Mmp2, Psmc2, Irf6, C4b, Col23a1, Pms2, Fgf15, Arpc1b, Wif1, Smug1, Kif5c, Unc5d, Spint2, Mbtps1, Myl9, Efna1, Lef1, Dtna, Lrrc40, C1qtnf2, P4ha1, Clp1, Ung, Id1, Fgf9,
Col2a1, Zfpm2, Upk3a, Nts, Iqcm, Sae1, Sparc, Apobec2, Nuf2, Gng2, C1qbp, Cdkn1a, Ywhab, Usp39, Nr5a1, Mybpc1, Psd2, Svopl, Lamb1, Col3a1, C1qa, Ror2, Kdm1a, Msh2, Sox17,
Sfrp2, Sostdc1, Man1a2, Mc2r, Tjp3, Cdh4, Col9a1, Mbd4, Elf3, Rif1, Elob, Tshz3, Cd24a, Fzd1, Niban1, Nampt, Cltrn, Tmem100, Slc27a2, Tdg, Qki, Mbd2, Tgfbi, Vgll3, Itga9,
Wt1, Prdm1, Ngfr, Wnt7b, Meg3, Pgam1, Prss23, Bacc1, Mfap4, Sbspon, Sp7, Bmp2, Serpine2, Pdgfa, Adamts19, Csrp1, Gtf2f1, Tdrkh, Bambi, Farsb, Ano1, Sfrp5, Mlh1, Mpzl2, Rbp1,
Fbn2, Chd2, Pcnt, Aard, Osr2, Nfib, Star, Lmcd1, Lsr, Pcdh19, Cbln4, Mup11, Npy, Scarb1, Nr0b1, Zeb2, Elfn1, Ace2, Actc1, Riok2, Iqgap2, Nusap1, Gata4, Gsta4, Dnmt1,
Nr2c1, Akr1c12, Smarca5, Dnmt3a, Ltbp1, Lhx9, Kpna2, Arl1, Smu1

Identifier: EMAPA:27665
Parent terms: part of reproductive system
Child terms with annotated genes: paramesonephric duct of female (239); paramesonephric duct of male (187)
